Organism: Homo sapiens
Source: Harmonizome dataset GO Biological Process Annotations
Set type: biological process
Association: gene-biological process associations from curated gene annotations
Measurement: association by literature curation

Genes (55):
- ACIN1 (apoptotic chromatin condensation inducer 1)
- ACVR1C (activin A receptor type 1C)
- ADD1 (adducin 1)
- APC (APC regulator of Wnt signaling pathway)
- BCAP31 (B cell receptor associated protein 31)
- BIRC2 (baculoviral IAP repeat containing 2)
- BLCAP (BLCAP apoptosis inducing factor)
- BMX (BMX non-receptor tyrosine kinase)
- CAPN10 (calpain 10)
- CASP3 (caspase 3)
- CASP6 (caspase 6)
- CASP7 (caspase 7)
- CASP8 (caspase 8)
- CDH1 (cadherin 1)
- CLSPN (claspin)
- CTNNB1 (catenin beta 1)
- DBNL (drebrin like)
- DEDD2 (death effector domain containing 2)
- DFFA (DNA fragmentation factor subunit alpha)
- DFFB (DNA fragmentation factor subunit beta)
- DNM1L (dynamin 1L)
- DSG1 (desmoglein 1)
- DSG2 (desmoglein 2)
- DSG3 (desmoglein 3)
- DSP (desmoplakin)
- FNTA (farnesyltransferase, CAAX box, subunit alpha)
- GAS2 (growth arrest specific 2)
- GSN (gelsolin)
- H1-0 (H1.0 linker histone)
- HMGB1 (high mobility group box 1)
- HMGB2 (high mobility group box 2)
- KPNA1 (karyopherin subunit alpha 1)
- KPNB1 (karyopherin subunit beta 1)
- LMNA (lamin A/C)
- LMNB1 (lamin B1)
- MAPT (microtubule associated protein tau)
- OCLN (occludin)
- PAK2 (p21 (RAC1) activated kinase 2)
- PKP1 (plakophilin 1)
- PLEC (plectin)
- PRKCD (protein kinase C delta)
- PRKCQ (protein kinase C theta)
- PTK2 (protein tyrosine kinase 2)
- ROCK1 (Rho associated coiled-coil containing protein kinase 1)
- SATB1 (SATB homeobox 1)
- SHARPIN (SHANK associated RH domain interactor)
- SPTAN1 (spectrin alpha, non-erythrocytic 1)
- STK24 (serine/threonine kinase 24)
- STK26 (serine/threonine kinase 26)
- TJP1 (tight junction protein 1)
- TJP2 (tight junction protein 2)
- TMEM150A (transmembrane protein 150A)
- TMEM150B (transmembrane protein 150B)
- TMEM150C (transmembrane protein 150C)
- VIM (vimentin)

Gene set: cellular component disassembly involved in execution phase of apoptosis
The breakdown of structures such as organelles, proteins, or other macromolecular structures during apoptosis. (Gene Ontology, GO_0006921)
Link: http://amigo.geneontology.org/amigo/term/GO:0006921
